OUMS-23
Homo sapiens, Enrichr library DepMap CRISPR GeneDependency CellLines 2023

Set type: genes whose CRISPR knockout reduces the fitness of a cancer cell line
Resource: https://depmap.org/

Genes (432):
AACS, AASDHPPT, ABCG2, ACACA, ADAT3, ADGRE2, ADRM1, AGAP9, AIFM1, ALDOC, ALG10, ANAPC7, ANKRD39, ANP32E, ANXA8L1, APC, ARHGAP29, ARL4D, ARMC5, ARMH3, ASF1A, ASIC1, ASPRV1, ATF6B, ATP23,
ATP5ME, ATP5MG, ATP5PO, ATP6V0A1, ATP6V0A2, ATXN10, BAP1, BARD1, BCKDHB, BCL2L12, BECN1, BET1, BIRC6, BLOC1S3, BLTP2, BMF, BORCS5, BORCS7, BRAP, BTAF1, BTBD9, C11orf68, C17orf75, C18ORF21, C2orf68,
C4orf46, C9orf78, CAPN1, CASC3, CCDC12, CCDC144A, CCDC93, CCNE1, CDCA3, CDK5RAP3, CEND1, CENPX, CEP112, CEPT1, CFAP276, CHAMP1, CHCHD3, CHCHD5, CHRNG, CHTF18, CHTF8, CIAO2A, CIP2A, CITED2, CLCC1,
CLPP, CLSTN1, CMTR2, CNIH1, CNIH4, CNN2, CNOT7, CNOT9, COASY, COG4, COIL, COMMD6, COPRS, CPAMD8, CRABP2, CREBBP, CTDSPL2, CTNNB1, CTNNBIP1, CTXN1, CUTA, CWF19L1, CXXC1, CYB561D1, CYB5R4,
CYP2D6, DAP, DDA1, DDN, DDX1, DHH, DIP2B, DNAJC13, DNAJC30, DNLZ, DPM2, DPY19L2, DROSHA, DSCC1, DUSP6, DYNLT4, E2F3, ECI1, EIF3K, EIF4EBP2, EIF5AL1, ELOF1, EMC1, EMC4, ENO1,
EP300, EPOP, ERAL1, ERC2, ETAA1, EXO1, EXOC8, FAAH, FAM185A, FAM50A, FANCM, FASN, FDFT1, FEV, FH, FIMP1, FIS1, FLII, FOXRED2, FRG2C, FUT7, GABPB2, GALK2, GART, GATAD2A,
GCNT3, GET1, GGCX, GIPC1, GLRX3, GMNN, GOLGA6B, GOLGA8M, GOLGA8N, GON4L, GRHL2, GSDMD, H1-2, H2AC25, H2AC7, H3-3B, H4C13, HADHA, HAP1, HAPLN2, HAPSTR1, HES7, HJV, HMGN1, HNRNPA0,
HNRNPA1, HNRNPA1L2, HOXD11, HOXD13, HSD17B12, HSD17B7, HSPA13, HUS1, ICE2, IDH3A, IKBKG, INHBE, INTS15, IQCF1, IREB2, IRS4, ITGAV, ITGB5, KALRN, KAT2A, KAT7, KATNB1, KCTD10, KDM3B, KDM8,
KDSR, KHDRBS1, KIAA1328, KMT2D, KNTC1, KRAS, KRTCAP2, LANCL3, LDLR, LENG8, LGALS9, LIN54, LLPH, LMNB1, LRRC37B, LRRC43, LST1, MANF, MARCHF5, MARCHF9, MBD3, MBTD1, MBTPS2, MCRIP2, MED7,
MESD, MICOS10, MICOS13, MIMS1, MKNK1, MMGT1, MRPL11, MRPL14, MRPL19, MRPS15, MRPS25, MRPS35, MRPS9, MT1HL1, MTX2, MYBL2, MZT2A, NAA30, NAA35, NAF1, NAMPT, NASP, NCKAP1, NCOA4, NCOR1,
NFATC2IP, NFE2L2, NFKBIE, NKX2-4, NME2, NMS, NONO, NR2C2AP, NSMCE1, NUTM2A, NXT1, OR4K1, OR4N2, OR6K3, PARD3, PARD6B, PCMT1, PDS5A, PEX14, PHC1, PHF12, PI4KB, PIAS1, PIK3R4, PIN4,
PITX1, PLEKHM1, PMVK, POGZ, POLE3, POLE4, POLQ, POLR1G, POLR2M, PPA2, PPM1E, PPM1J, PPP4R3A, PPP6R3, PRCC, PRDM10, PRKCI, PRRC2A, PRXL2A, PSME3, PSPC1, PTBP1, PTDSS1, PTK2, PTTG1,
PUM2, PXN, PYM1, QRSL1, RAB11A, RAB21, RAB6A, RABIF, RAC3, RAD54L2, RAPGEF1, RARS2, RASA4, RASD2, RBM33, RBM5, RCC1L, RELA, REM1, RERG, RETREG3, RETSAT, RGP1, RHOF, RICTOR,
RMI2, RNF168, ROPN1, RPRD1B, RRAGA, RSAD1, RSPH9, RTRAF, SACK1D, SALL4, SAP130, SCG5, SCNM1, SCYL1, SERGEF, SERPINB6, SETD5, SETDB1, SGCE, SLC12A2, SLC25A28, SLC25A37, SLC25A39, SLC25A5, SLC30A9,
SMAD4, SMARCD1, SMCHD1, SMS, SOWAHC, SPCS1, SPG21, SPNS1, SPTSSA, SRRM2, SRSF9, SSBP1, SSH2, STARD7, STK40, STRIP1, STX4, TADA2A, TBC1D10C, TBC1D28, TCERG1, TCF7, TEAD3, TEFM, TFAP2C,
TFPT, THBS3, TIMM8A, TLCD1, TMEM11, TMEM167A, TNNT2, TOR2A, TOX4, TPRKB, TRIM28, TRIM45, TRIM9, TRIP13, TRIP4, TSEN15, TSLIG3B, TTLL11, TXNRD1, UAP1, UBAP2L, UBE2S, UBE2Z, UBE4B, UBFD1,
UCHL5, UPF3B, UQCR11, USE1, USP17L10, USP24, USP32, VEZT, VMA21, VPS45, VPS52, VPS53, VPS54, WAC, WASHC2C, WASHC3, XAGE3, YAP1, YEATS2, YPEL3, ZC3H4, ZDHHC24, ZFAT, ZFC3H1, ZFP36L1,
ZNF106, ZNF143, ZNF217, ZNF236, ZNF408, ZNF511, ZNHIT1
